Organism: Homo sapiens
Source: Harmonizome dataset DisGeNET Gene-Disease Associations
Set type: disease
Association: gene-disease associations curated from genetic association studies
Measurement: genetic association by data aggregation from genome-wide association and other genetic association studies

Genes (7):
ARSD, CBLL2, FOXO1, GREM1, MUL1, PRKN, UBE3A

Gene list: Chromosome 15Q, Trisomy
Link: https://www.disgenet.org/browser/0/1/0/C0795858
